Organism: Candidozyma auris
Source: Gene Ontology annotations
Aspect: biological process
Evidence codes: IEA electronic annotation

Genes annotated directly (1):
- B9J08_002199: acts upstream of or within, IEA

GO term: intracellular manganese ion homeostasis
A homeostatic process involved in the maintenance of a steady state level of manganese ions within a cell.
Identifier: GO:0030026
Synonyms: cellular manganese ion homeostasis
Parent terms: is a intracellular monoatomic cation homeostasis; is a manganese ion homeostasis
